Organism: Homo sapiens
Source: Harmonizome dataset GeneSigDB Published Gene Signatures
Set type: PubMedID
Association: gene-PubMedID associations by PubMedID of publication reporting gene signature
Measurement: association by data aggregation

Genes (141):
- ADGRG6 (adhesion G protein-coupled receptor G6)
- ASF1B (anti-silencing function 1B histone chaperone)
- ASPM (assembly factor for spindle microtubules)
- ATF3 (activating transcription factor 3)
- AURKA (aurora kinase A)
- AURKB (aurora kinase B)
- BIRC5 (baculoviral IAP repeat containing 5)
- BLM (BLM RecQ like helicase)
- BRCA1 (BRCA1 DNA repair associated)
- BUB1 (BUB1 mitotic checkpoint serine/threonine kinase)
- BUB1B (BUB1 mitotic checkpoint serine/threonine kinase B)
- C1S (complement C1s)
- CASP3 (caspase 3)
- CCN3 (cellular communication network factor 3)
- CCNA2 (cyclin A2)
- CCNB1 (cyclin B1)
- CCNB2 (cyclin B2)
- CCNE2 (cyclin E2)
- CDC20 (cell division cycle 20)
- CDC25B (cell division cycle 25B)
- CDC25C (cell division cycle 25C)
- CDC45 (cell division cycle 45)
- CDC6 (cell division cycle 6)
- CDC7 (cell division cycle 7)
- CDCA3 (cell division cycle associated 3)
- CDCA8 (cell division cycle associated 8)
- CDKN3 (cyclin dependent kinase inhibitor 3)
- CENPA (centromere protein A)
- CENPE (centromere protein E)
- CENPF (centromere protein F)
- CENPU (centromere protein U)
- CHEK1 (checkpoint kinase 1)
- CHKA (choline kinase alpha)
- CIRBP (cold inducible RNA binding protein)
- CKAP2 (cytoskeleton associated protein 2)
- CKS2 (CDC28 protein kinase regulatory subunit 2)
- DCTD (dCMP deaminase)
- DDIT4 (DNA damage inducible transcript 4)
- DIXDC1 (DIX domain containing 1)
- DLGAP5 (DLG associated protein 5)
- DNA2 (DNA replication helicase/nuclease 2)
- ESPL1 (extra spindle pole bodies like 1, separase)
- ETV5 (ETS variant transcription factor 5)
- EXO1 (exonuclease 1)
- EYA2 (EYA transcriptional coactivator and phosphatase 2)
- EZH2 (enhancer of zeste 2 polycomb repressive complex 2 subunit)
- FAS (Fas cell surface death receptor)
- FBXO5 (F-box protein 5)
- FEN1 (flap structure-specific endonuclease 1)
- FOS (Fos proto-oncogene, AP-1 transcription factor subunit)
- FOXN3 (forkhead box N3)
- GADD45A (growth arrest and DNA damage inducible alpha)
- GATM (glycine amidinotransferase)
- GHR (growth hormone receptor)
- GNAQ (G protein subunit alpha q)
- H1-2 (H1.2 linker histone, cluster member)
- HMGA1 (high mobility group AT-hook 1)
- HMGB2 (high mobility group box 2)
- HMMR (hyaluronan mediated motility receptor)
- HSPA4L (heat shock protein family A (Hsp70) member 4 like)
- ITGB5 (integrin subunit beta 5)
- KIF11 (kinesin family member 11)
- KIF18A (kinesin family member 18A)
- KIF20A (kinesin family member 20A)
- KIF22 (kinesin family member 22)
- KIF23 (kinesin family member 23)
- KIF2C (kinesin family member 2C)
- KPNA2 (karyopherin subunit alpha 2)
- LAMP2 (lysosome associated membrane protein 2)
- LAT2 (linker for activation of T cells family member 2)
- LIG1 (DNA ligase 1)
- LSM4 (LSM4 homolog, U6 small nuclear RNA and mRNA degradation associated)
- MAD2L1 (mitotic arrest deficient 2 like 1)
- MCM3 (minichromosome maintenance complex component 3)
- MCM4 (minichromosome maintenance complex component 4)
- MCM5 (minichromosome maintenance complex component 5)
- MCM6 (minichromosome maintenance complex component 6)
- MELK (maternal embryonic leucine zipper kinase)
- MKI67 (marker of proliferation Ki-67)
- MRE11 (MRE11 double strand break repair nuclease)
- MTM1 (myotubularin 1)
- MXRA8 (matrix remodeling associated 8)
- NCAPG2 (non-SMC condensin II complex subunit G2)
- NCAPH (non-SMC condensin I complex subunit H)
- NDC80 (NDC80 kinetochore complex component)
- NEDD4L (NEDD4 like E3 ubiquitin protein ligase)
- NEK2 (NIMA related kinase 2)
- NME1-NME2 (NME1-NME2 readthrough)
- NSD2 (nuclear receptor binding SET domain protein 2)
- NUP205 (nucleoporin 205)
- NUP93 (nucleoporin 93)
- NUSAP1 (nucleolar and spindle associated protein 1)
- OGN (osteoglycin)
- PBK (PDZ binding kinase)
- PBXIP1 (PBX homeobox interacting protein 1)
- PLK1 (polo like kinase 1)
- PLK4 (polo like kinase 4)
- POLD1 (DNA polymerase delta 1, catalytic subunit)
- POLE2 (DNA polymerase epsilon 2, accessory subunit)
- POSTN (periostin)
- PRC1 (protein regulator of cytokinesis 1)
- PRKG2 (protein kinase cGMP-dependent 2)
- PSAT1 (phosphoserine aminotransferase 1)
- PTTG1 (PTTG1 regulator of sister chromatid separation, securin)
- RACGAP1 (Rac GTPase activating protein 1)
- RAD51 (RAD51 recombinase)
- RAD51AP1 (RAD51 associated protein 1)
- RCC1 (regulator of chromosome condensation 1)
- RFC4 (replication factor C subunit 4)
- RPL22 (ribosomal protein L22)
- RRM1 (ribonucleotide reductase catalytic subunit M1)
- RRM2 (ribonucleotide reductase regulatory subunit M2)
- SEMA3C (semaphorin 3C)
- SHCBP1 (SHC binding and spindle associated 1)
- SKP2 (S-phase kinase associated protein 2)
- SMC2 (structural maintenance of chromosomes 2)
- SMC4 (structural maintenance of chromosomes 4)
- SORL1 (sortilin related receptor 1)
- SPAG5 (sperm associated antigen 5)
- SPC25 (SPC25 component of NDC80 kinetochore complex)
- STEAP1 (STEAP family member 1)
- STMN1 (stathmin 1)
- SYNPO (synaptopodin)
- TACC3 (transforming acidic coiled-coil containing protein 3)
- TGFBR1 (transforming growth factor beta receptor 1)
- TIMELESS (timeless circadian regulator)
- TK1 (thymidine kinase 1)
- TLE4 (TLE family member 4, transcriptional corepressor)
- TOP2A (DNA topoisomerase II alpha)
- TOPBP1 (DNA topoisomerase II binding protein 1)
- TPX2 (TPX2 microtubule nucleation factor)
- TRIB3 (tribbles pseudokinase 3)
- TRIP13 (thyroid hormone receptor interactor 13)
- TROAP (trophinin associated protein)
- TTK (TTK protein kinase)
- TXNIP (thioredoxin interacting protein)
- UBE2C (ubiquitin conjugating enzyme E2 C)
- WDHD1 (WD repeat and HMG-box DNA binding protein 1)
- WIZ (WIZ zinc finger)
- ZBTB10 (zinc finger and BTB domain containing 10)
- ZWILCH (zwilch kinetochore protein)

Gene set: 18427120-DataS5
Study: PMID:18427120
Link: http://genesigdb.org/genesigdb/signaturedetail.jsp?signatureId=18427120-DataS5
